Organism: Bos taurus
Source: Gene Ontology annotations
Aspect: biological process
Evidence codes: IEA electronic annotation; ISS sequence or structural similarity

Genes annotated directly (2):
- CIB1 (calcium and integrin binding 1): involved in, ISS
- MEF2C (myocyte enhancer factor 2C): involved in, ISS

Genes annotated directly: involved in, IEA (5):
MYH9 GATA1 WDR1 TUBB1 PTPRJ

GO term: platelet formation
The process in which platelets bud from long processes extended by megakaryocytes.
Identifier: GO:0030220
Synonyms: platelet extrusion
Parent terms: is a myeloid cell differentiation; is a anatomical structure formation involved in morphogenesis; part of platelet morphogenesis
